# airway submucosal gland duct multiciliated cell, trachea

Organism: Homo sapiens
Source: Human Reference Atlas ASCT+B tables
Organ: trachea

Gene markers (10):
TUBB4B FXYD3 ELF3 DYNLRB2 TSPAN1 CDH1 RSPH1 TUBA1A FOXJ1 EPCAM

Protein markers (3):
CDH1, TUBA1A, FOXJ1

Located in: tracheal submucosal gland multiciliated duct
